ZNF131 (Homo sapiens): relations recorded in curated interaction databases

ZNF131 interacts with AGR2 (BioGRID) [PMID 26841866]; AHNAK (BioGRID) [PMID 26841866]; APEX1 (BioGRID) [PMID 34079125]; BACH1 (IntAct/BioGRID) [PMID 28514442, 33961781]; BACH2 (BioGRID) [PMID 33961781]; BAP1 (BioGRID) [PMID 20805357]; BLTP1 (BioGRID) [PMID 26841866]; CBX3 (BioGRID) [PMID 34079125]; CBX4 (BioGRID) [PMID 22467880, 26841866]; CBX6 (BioGRID) [PMID 26841866]; CDK8 (IntAct/BioGRID) [PMID 26496610, 29568061]; CREB1 (IntAct/BioGRID) [PMID 25609649]; CUL3 (BioGRID) [PMID 35563538]; DNAJA2 (BioGRID) [PMID 26841866]; DNAJB1 (BioGRID) [PMID 33957083]; DPY30 (BioGRID) [PMID 26841866]; ELF1 (IntAct/BioGRID) [PMID 35140242]; ELF2 (IntAct/BioGRID) [PMID 35140242]; ELK3 (IntAct/BioGRID) [PMID 35140242]; EMSY (BioGRID) [PMID 26841866]; ESR1 (BioGRID) [PMID 23159625]; EXOSC3 (BioGRID) [PMID 26841866]; FBXO31 (BioGRID) [PMID 26841866]; FEV (IntAct/BioGRID) [PMID 35140242]; FHL2 (IntAct/BioGRID) [PMID 21516116, 25416956, 31515488, 32296183, 33961781].
ZNF131 interacts with FHL5 (IntAct/BioGRID) [PMID 26186194, 28514442, 32296183, 33961781]; FOXB1 (IntAct/BioGRID) [PMID 25609649]; FOXJ2 (IntAct/BioGRID) [PMID 25609649]; GATA4 (BioGRID) [PMID 35182466]; GATAD1 (BioGRID) [PMID 26841866]; GDF11 (BioGRID) [PMID 33961781]; GNB3 (IntAct/BioGRID) [PMID 28514442, 33961781]; H3-3A (BioGRID) [PMID 36089195]; H3-3B (BioGRID) [PMID 36089195]; H3C1 (BioGRID) [PMID 36089195]; H3C10 (BioGRID) [PMID 36089195]; H3C11 (BioGRID) [PMID 36089195]; H3C12 (BioGRID) [PMID 36089195]; H3C2 (BioGRID) [PMID 36089195]; H3C3 (BioGRID) [PMID 36089195]; H3C4 (BioGRID) [PMID 36089195]; H3C6 (BioGRID) [PMID 36089195]; H3C7 (BioGRID) [PMID 36089195]; H3C8 (BioGRID) [PMID 36089195]; HCFC2 (BioGRID) [PMID 26841866]; HINT1 (BioGRID) [PMID 33961781]; HSPB1 (IntAct/BioGRID) [PMID 25277244]; INPP4B (BioGRID) [PMID 26841866]; KDM4A (BioGRID) [PMID 26841866]; KDM5A (BioGRID) [PMID 26841866].
ZNF131 interacts with KLF12 (IntAct/BioGRID) [PMID 35140242]; KLF16 (IntAct/BioGRID) [PMID 35140242]; KLF8 (IntAct/BioGRID) [PMID 35140242]; KLF9 (IntAct/BioGRID) [PMID 35140242]; KMT2A (BioGRID) [PMID 26841866]; KMT2B (BioGRID) [PMID 26841866]; KPNA2 (BioGRID) [PMID 17306895]; KPNA3 (BioGRID) [PMID 17306895]; KPNA6 (BioGRID) [PMID 17306895]; LGALS1 (BioGRID) [PMID 26841866]; LTBP1 (BioGRID) [PMID 26841866]; MBIP (IntAct/BioGRID) [PMID 26186194, 28514442, 33961781]; MKI67 (IntAct/BioGRID) [PMID 26949251]; MORF4L1 (BioGRID) [PMID 17573780]; MORF4L2 (BioGRID) [PMID 17573780]; MORN4 (IntAct/BioGRID) [PMID 32296183]; MRM2 (BioGRID) [PMID 26841866]; MRM3 (IntAct/BioGRID) [PMID 26841866, 28514442, 33961781]; MRPL28 (BioGRID) [PMID 26841866]; MRPL45 (BioGRID) [PMID 26841866]; MTPN (BioGRID) [PMID 26841866]; MYB (IntAct/BioGRID) [PMID 35140242]; NAA40 (BioGRID) [PMID 33916271]; NFATC2 (BioGRID) [PMID 27637333]; NFIX (IntAct/BioGRID) [PMID 35140242].
ZNF131 interacts with NFYC (IntAct/BioGRID) [PMID 35140242]; NHP2 (BioGRID) [PMID 26841866]; NPAS1 (BioGRID) [PMID 33961781]; NPM1 (BioGRID) [PMID 26841866]; NRGN (BioGRID) [PMID 26841866]; NSUN4 (BioGRID) [PMID 26841866]; NTMT1 (BioGRID) [PMID 26841866]; NUP43 (BioGRID) [PMID 37689310]; PDE12 (BioGRID) [PMID 33961781]; PHC3 (BioGRID) [PMID 26841866]; PHF1 (BioGRID) [PMID 33961781]; PHF12 (BioGRID) [PMID 26841866]; PIP4K2B (IntAct/BioGRID) [PMID 32296183]; PML (BioGRID) [PMID 26841866]; POLR2A (BioGRID) [PMID 26841866]; PRKCD (IntAct/BioGRID) [PMID 26496610]; PRPF3 (BioGRID) [PMID 26841866]; PWWP2B (BioGRID) [PMID 26841866]; RAB39A (BioGRID) [PMID 26841866]; RAB6A (BioGRID) [PMID 26841866]; RAB6B (BioGRID) [PMID 26841866]; RARA (BioGRID) [PMID 26841866]; RBM22 (BioGRID) [PMID 26841866]; RNF2 (BioGRID) [PMID 26841866]; RPS27 (BioGRID) [PMID 26841866].
ZNF131 interacts with RRM2B (BioGRID) [PMID 26841866]; RUNX1 (BioGRID) [PMID 26841866]; SEC61B (BioGRID) [PMID 26841866]; SENP5 (BioGRID) [PMID 26841866]; SIN3B (BioGRID) [PMID 26841866]; SNRNP40 (BioGRID) [PMID 37689310]; SNRPD3 (BioGRID) [PMID 26841866]; TERF2IP (BioGRID) [PMID 34079125]; TIGD1 (BioGRID) [PMID 26841866]; TK1 (BioGRID) [PMID 26841866]; TLK2 (IntAct) [PMID 33323470]; TPM4 (BioGRID) [PMID 26841866]; TRAFD1 (BioGRID) [PMID 26841866]; TRIM25 (BioGRID) [PMID 29117863]; TXLNA (BioGRID) [PMID 26841866]; UHRF2 (BioGRID) [PMID 23404503]; VHL (IntAct) [PMID 32814053]; WDR26 (BioGRID) [PMID 22939629]; XPO5 (BioGRID) [PMID 26841866]; XRN1 (BioGRID) [PMID 26841866]; YY1 (IntAct/BioGRID) [PMID 35140242]; ZBTB18 (IntAct/BioGRID) [PMID 28514442, 33961781]; ZBTB3 (BioGRID) [PMID 26841866, 33961781]; ZBTB45 (BioGRID) [PMID 26841866]; ZMYM1 (BioGRID) [PMID 26841866].
ZNF131 interacts with ZMYM2 (BioGRID) [PMID 32891193]; ZNF281 (BioGRID) [PMID 26841866].